# regulation of insulin-like growth factor receptor signaling pathway (GO:0043567)

Organism: Homo sapiens
Source: miEAA, GO Annotations indirect mature

microRNAs (222):
hsa-miR-106a-3p hsa-miR-1224-5p hsa-miR-1226-3p hsa-miR-1226-5p hsa-miR-1229-3p hsa-miR-1238-5p hsa-miR-124-3p hsa-miR-1249-5p hsa-miR-1252-3p hsa-miR-125a-3p hsa-miR-126-3p hsa-miR-1264 hsa-miR-1270 hsa-miR-1277-5p hsa-miR-130a-3p hsa-miR-130b-3p hsa-miR-1321 hsa-miR-1343-5p hsa-miR-138-1-3p hsa-miR-140-5p hsa-miR-143-3p hsa-miR-145-5p hsa-miR-148a-3p hsa-miR-148b-3p hsa-miR-149-3p
hsa-miR-152-3p hsa-miR-16-2-3p hsa-miR-17-5p hsa-miR-181a-2-3p hsa-miR-185-5p hsa-miR-186-5p hsa-miR-18a-3p hsa-miR-18b-3p hsa-miR-1909-3p hsa-miR-1909-5p hsa-miR-190a-3p hsa-miR-1913 hsa-miR-1915-3p hsa-miR-193a-3p hsa-miR-193b-3p hsa-miR-195-3p hsa-miR-197-3p hsa-miR-197-5p hsa-miR-203a-3p hsa-miR-204-5p hsa-miR-210-3p hsa-miR-211-5p hsa-miR-26b-5p hsa-miR-297 hsa-miR-29c-3p
hsa-miR-301a-3p hsa-miR-301b-3p hsa-miR-3119 hsa-miR-3122 hsa-miR-3124-3p hsa-miR-3125 hsa-miR-3136-3p hsa-miR-3150a-3p hsa-miR-3150b-3p hsa-miR-3151-5p hsa-miR-3157-3p hsa-miR-3162-5p hsa-miR-3165 hsa-miR-3175 hsa-miR-3176 hsa-miR-3190-3p hsa-miR-323b-3p hsa-miR-324-3p hsa-miR-331-3p hsa-miR-335-5p hsa-miR-342-3p hsa-miR-3613-3p hsa-miR-3616-3p hsa-miR-3646 hsa-miR-3666
hsa-miR-3689d hsa-miR-371b-3p hsa-miR-375-3p hsa-miR-379-3p hsa-miR-380-3p hsa-miR-380-5p hsa-miR-3913-5p hsa-miR-3915 hsa-miR-3916 hsa-miR-3922-3p hsa-miR-3925-5p hsa-miR-3928-3p hsa-miR-3928-5p hsa-miR-3934-5p hsa-miR-410-3p hsa-miR-411-3p hsa-miR-4264 hsa-miR-4268 hsa-miR-4295 hsa-miR-4306 hsa-miR-4307 hsa-miR-4328 hsa-miR-4434 hsa-miR-4446-5p hsa-miR-4447
hsa-miR-4464 hsa-miR-4472 hsa-miR-4476 hsa-miR-4495 hsa-miR-450a-1-3p hsa-miR-450b-3p hsa-miR-4510 hsa-miR-4516 hsa-miR-4531 hsa-miR-454-3p hsa-miR-4633-5p hsa-miR-4644 hsa-miR-4689 hsa-miR-4708-5p hsa-miR-4719 hsa-miR-4721 hsa-miR-4726-3p hsa-miR-4728-5p hsa-miR-4733-3p hsa-miR-4739 hsa-miR-4748 hsa-miR-4755-5p hsa-miR-4756-5p hsa-miR-4758-5p hsa-miR-4770
hsa-miR-4773 hsa-miR-4784 hsa-miR-4796-3p hsa-miR-4797-3p hsa-miR-4797-5p hsa-miR-491-3p hsa-miR-491-5p hsa-miR-499a-3p hsa-miR-499b-3p hsa-miR-5000-5p hsa-miR-5006-3p hsa-miR-501-5p hsa-miR-5011-5p hsa-miR-5089-5p hsa-miR-510-3p hsa-miR-5190 hsa-miR-532-5p hsa-miR-542-3p hsa-miR-545-5p hsa-miR-548a-3p hsa-miR-548aa hsa-miR-548ap-3p hsa-miR-548ar-3p hsa-miR-548az-3p hsa-miR-548az-5p
hsa-miR-548e-3p hsa-miR-548f-3p hsa-miR-548l hsa-miR-548t-3p hsa-miR-548t-5p hsa-miR-5571-5p hsa-miR-5579-5p hsa-miR-5580-3p hsa-miR-5582-3p hsa-miR-563 hsa-miR-567 hsa-miR-5690 hsa-miR-5703 hsa-miR-5705 hsa-miR-583 hsa-miR-584-5p hsa-miR-587 hsa-miR-6077 hsa-miR-6083 hsa-miR-6088 hsa-miR-6127 hsa-miR-6129 hsa-miR-6130 hsa-miR-6132 hsa-miR-6133
hsa-miR-616-3p hsa-miR-623 hsa-miR-625-3p hsa-miR-6507-5p hsa-miR-6509-3p hsa-miR-6511b-5p hsa-miR-6513-5p hsa-miR-653-5p hsa-miR-6722-3p hsa-miR-6728-5p hsa-miR-6740-5p hsa-miR-6742-5p hsa-miR-6750-5p hsa-miR-6753-5p hsa-miR-6760-5p hsa-miR-6763-5p hsa-miR-6764-5p hsa-miR-6785-5p hsa-miR-6796-5p hsa-miR-6797-5p hsa-miR-6799-5p hsa-miR-6806-3p hsa-miR-6811-5p hsa-miR-6822-5p hsa-miR-6825-5p
hsa-miR-6830-3p hsa-miR-6836-5p hsa-miR-6851-5p hsa-miR-6858-5p hsa-miR-6859-5p hsa-miR-6876-5p hsa-miR-6882-5p hsa-miR-6883-5p hsa-miR-7-5p hsa-miR-7110-5p hsa-miR-7113-5p hsa-miR-7155-3p hsa-miR-7160-3p hsa-miR-759 hsa-miR-764 hsa-miR-769-3p hsa-miR-7977 hsa-miR-8056 hsa-miR-887-5p hsa-miR-892b hsa-miR-939-5p hsa-miR-9500
